Gene set: GOMF_PROTEIN_DEMETHYLASE_ACTIVITY
Species: Mus musculus
Database: MSigDB 2026.2.Mm, GO molecular function
Description: protein demethylase activity
Exact source: GO:0140457

Members (30):
Hr, Jmjd1c, Jmjd6, Kdm1a, Kdm1b, Kdm2a, Kdm2b, Kdm3a, Kdm3b, Kdm4a, Kdm4b, Kdm4c, Kdm4d, Kdm5a, Kdm5b, Kdm5c, Kdm5d, Kdm6a, Kdm6b, Kdm7a, Kdm8, Phf2, Phf8, Rad23a, Rad23b,
Riox1, Riox2, Rsbn1, Rsbn1l, Uty
